Phenotype: virulence: increased
Species: Saccharomyces cerevisiae S288C
Database: Saccharomyces Genome Database phenotype annotations
Description: The ability to cause disease in another organism.

Genes whose perturbation gives this phenotype (1):
- SSD1 (mRNA-binding translational repressor SSD1): null, homozygous diploid, mouse model of intravenous infection; clinical isolate strain PMID:12589024
